# GBX1 (gastrulation brain homeobox 1)

Organism: Homo sapiens
Source: ChEA3 tissue library, skin
Content: genes co-expressed with the factor in samples of this tissue

Co-expressed genes (300):
SHISA8, SPDYC, HMX1, E2F6P4, RHOXF1P3, MNX1, CDX2, PRDM13, HOXB9, POU4F1, AMOT, RP6-24A23.6, HOXD13, LBX1, PARP1, CRYGD, BARHL2, RPS2, NKX2-5, RP11-345F18.1, RADX, IRS4, HEY1, RPRM, SPINK2,
P2RX2, NKX2-2, ALKAL1, RHOXF1P1, DHFR, CSPG5, GATA4, SLAIN1, CKB, EPHA7, TLX3, ZCCHC12, NEFM, C19orf81, CRHR1, UTS2R, NTMT2, CALCB, RPS4X, CDC25A, PDX1, ABCC8, KCNJ4, CSNK1E, ZNF768,
ECEL1, TMEM132E, RAC3, ASB12, BCOR, ISYNA1, IGLVIVOR22-1, GSTM3P1, MMD2, PVALB, EMX1, HPCAL4, EXO1, SMIM45, CDC7, NUP62CL, HMGN1, RBBP4, HBQ1, BEX2, GPC5, RNF138, CYP4F32P, RPL39, MDK,
ESX1, NUP210, TOMM20, MGAT3, PDXP, ZNF703, NKX2-3, GDI1, LRFN1, COL2A1, BRSK2, HOXA5, RPA2, ANKRD34B, NEFL, NUP133, CDT1, HDAC1, RBM11, GFI1, MAZ, C2orf72, RASGEF1C, NKX3-2, SMC1A,
USP1, RBBP7, PODXL2, FOXN4, PNMA8A, CALY, FOXC1, RPRD1A, FOXRED2, PDIA2, TAS2R2, ATP6V0E2, DIPK1B, HES4, SULT4A1, HAND1, SHD, GALNT13, RPL4, SMTNL2, AP000936.1, C1orf35, ENHO, GLO1, ADAM11,
RRM2P3, RP11-546B8.6, ART5, MANEAL, CDK5R2, EEF1G, PPP1R8, URAD, ABCA3, CBY2, DTL, B4GAT1, PRPS1, HIC2, CIMAP1D, FUZ, SOWAHA, TMEM59L, C1QL4, DUSP9, KLHL14, NCAPG2, MYT1, CLEC4F, AC060834.2,
ZNF503, NKX2-4, NUP205, KHDRBS1, MCM2, EFNA2, RFC5, PHF6, PYCR2, GLA, FANCI, GPR27, CENPV, CLPSL2, SMARCB1, ADRA2C, NT5C1A, GPR50, MCM6, MCM7, SCML1, KCNC1, ARF1, RIPPLY2, CTB-52I2.4,
PNCK, PPM1E, RPSA, HDAC2, NRGN, TIMELESS, KLHL23, PHGDH, BP-2171C21.4, FBXL21P, MYBL2, LBR, USH1C, PAX2, GPC3, EPHA6, EEF2, ANP32A, EEF1A2, MACROH2A2, SNAP91, DMRT3, LIN9, MZT1, AGBL5,
RP5-862P8.2, LIG1, FLT4, PMAIP1, SERBP1, CBX2, HNRNPA1, RNF40, RP11-364B14.3, RP11-554D14.2, COQ8A, CCDC117, RPRML, NEUROG2, PCNA, KHK, ATPAF1, H2BW1, NR5A1, TMEM74, HACD3, LMNB1, CA8, HAPLN2, RFC2,
REEP2, PNMT, DARS2, RP11-415I12.2, CENPH, KCNH2, WDR6, NONO, NCAPD3, AIFM1, CELSR3, HTATSF1, MPP2, GPRASP2, HMGB2, SCML2, MSI1, TNMD, OGDHL, PBX2, RFC3, SMO, RCN2, HPRT1, GTPBP1,
CDK16, SLC37A4, UBA2, RP11-761N21.2, DEAF1, CBS, DHX30, ZNF853, MDC1, CDC45, CERS1, YARS1, INSM1, GJA6P, ELP1, TCP10L2, PAN2, NIPSNAP1, CAND2, HMX2, PRDM12, PLS3, TMUB1, EMD, EPB41,
RHBDL3, HNRNPAB, MRPL37, HOXB8, MAD2L1, PYGL, RPL7A, CPLX1, HIRIP3, KLHL4, FANCD2, RPL3, DOCK3, TSC22D3, MSX2P1, RP11-272G22.2, FANCA, ZSWIM5, MCM3, FAM8A3P, OLIG2, BRWD1P1, SFXN1, DONSON, RP11-571E6.1
